Gene set: copi vesicle coat
Species: Homo sapiens
Database: Harmonizome dataset COMPARTMENTS Curated Protein Localization Evidence Scores
Description: One of two multimeric complexes that forms a membrane vesicle coat. The mammalian COPI subunits are called alpha-, beta-, beta'-, gamma-, delta-, epsilon- and zeta-COP. Vesicles with COPI coats are found associated with Golgi membranes at steady state. (Gene Ontology, GO_0030126)
Set type: cellular component
Association: protein-cellular component associations by integrating evidence from manual literature curation
Measurement: association by literature curation

Genes (14):
COPZ2, TMED7, TICAM2, SCYL1, COPB2, COPZ1, DIPK2A, COPG2, COPA, COPG1, ARCN1, COPB1, TMED3, COPE
